HB5 binding targets (part 2 of 3)
Arabidopsis thaliana, Plant Cistrome DAP-seq (O'Malley et al. 2016)

Family: HB
Product: homeobox protein 5
GEO sample: GSM1925331
Assay: DAP-seq on PCR-amplified, unmethylated leaf genomic DNA
Peaks: 21715
Target rule: peak summit from 1,000 bp upstream to 200 bp downstream of the gene start

Genes with a peak near their start, continued:
AT3G03080, AT3G03160, AT3G03170, AT3G03230, AT3G03272, AT3G03280, AT3G03550, AT3G03680, AT3G03700, AT3G03730, AT3G03828, AT3G03845, AT3G03852, AT3G03870, AT3G03930, AT3G03940, AT3G04140, AT3G04330, AT3G04560, AT3G04600, AT3G04732, AT3G04860, AT3G04900, AT3G04903, AT3G04920,
AT3G05000, AT3G05050, AT3G05110, AT3G05150, AT3G05155, AT3G05220, AT3G05270, AT3G05280, AT3G05390, AT3G05400, AT3G05410, AT3G05540, AT3G05685, AT3G05725, AT3G05770, AT3G05860, AT3G05905, AT3G05910, AT3G05920, AT3G05932, AT3G05936, AT3G05950, AT3G06090, AT3G06130, AT3G06142,
AT3G06145, AT3G06180, AT3G06210, AT3G06480, AT3G06620, AT3G06670, AT3G06760, AT3G06770, AT3G06990, AT3G07000, AT3G07010, AT3G07080, AT3G07110, AT3G07180, AT3G07195, AT3G07270, AT3G07310, AT3G07320, AT3G07425, AT3G07510, AT3G07600, AT3G07660, AT3G07670, AT3G07730, AT3G08030,
AT3G08490, AT3G08530, AT3G08762, AT3G08840, AT3G08960, AT3G09000, AT3G09020, AT3G09320, AT3G09330, AT3G09380, AT3G09735, AT3G09800, AT3G09870, AT3G09950, AT3G09960, AT3G09975, AT3G10030, AT3G10035, AT3G10040, AT3G10113, AT3G10180, AT3G10190, AT3G10195, AT3G10200, AT3G10260,
AT3G10310, AT3G10320, AT3G10330, AT3G10470, AT3G10815, AT3G10820, AT3G10900, AT3G11100, AT3G11110, AT3G11210, AT3G11320, AT3G11490, AT3G11530, AT3G11560, AT3G11600, AT3G11690, AT3G11720, AT3G11773, AT3G11780, AT3G11800, AT3G11920, AT3G11950, AT3G11960, AT3G12320, AT3G12390,
AT3G12510, AT3G12650, AT3G12710, AT3G12760, AT3G12835, AT3G13040, AT3G13061, AT3G13062, AT3G13120, AT3G13130, AT3G13225, AT3G13227, AT3G13240, AT3G13277, AT3G13310, AT3G13370, AT3G13430, AT3G13432, AT3G13437, AT3G13480, AT3G13500, AT3G13560, AT3G13600, AT3G13650, AT3G13670,
AT3G13672, AT3G13686, AT3G13740, AT3G13830, AT3G13980, AT3G13990, AT3G14030, AT3G14067, AT3G14185, AT3G14190, AT3G14205, AT3G14250, AT3G14260, AT3G14280, AT3G14395, AT3G14470, AT3G14490, AT3G14520, AT3G14540, AT3G14560, AT3G14750, AT3G14760, AT3G14840, AT3G14855, AT3G14880,
AT3G14920, AT3G15070, AT3G15080, AT3G15115, AT3G15200, AT3G15220, AT3G15240, AT3G15350, AT3G15395, AT3G15470, AT3G15518, AT3G15605, AT3G15610, AT3G15630, AT3G15640, AT3G15650, AT3G15690, AT3G15700, AT3G15740, AT3G15750, AT3G15760, AT3G15770, AT3G15780, AT3G15800, AT3G15810,
AT3G15860, AT3G15870, AT3G15960, AT3G16117, AT3G16120, AT3G16175, AT3G16180, AT3G16210, AT3G16330, AT3G16432, AT3G16560, AT3G16650, AT3G16660, AT3G16670, AT3G16680, AT3G16780, AT3G16820, AT3G16840, AT3G16940, AT3G17020, AT3G17060, AT3G17070, AT3G17130, AT3G17152, AT3G17225,
AT3G17230, AT3G17270, AT3G17340, AT3G17350, AT3G17430, AT3G17500, AT3G17740, AT3G17750, AT3G17800, AT3G17920, AT3G18020, AT3G18060, AT3G18170, AT3G18360, AT3G18410, AT3G18420, AT3G18430, AT3G18460, AT3G18500, AT3G18773, AT3G18840, AT3G18900, AT3G18930, AT3G18952, AT3G19002,
AT3G19030, AT3G19035, AT3G19070, AT3G19340, AT3G19360, AT3G19370, AT3G19400, AT3G19440, AT3G19500, AT3G19530, AT3G19780, AT3G19790, AT3G19800, AT3G19850, AT3G19895, AT3G19940, AT3G19990, AT3G20030, AT3G20150, AT3G20370, AT3G20490, AT3G20650, AT3G20655, AT3G20690, AT3G20820,
AT3G20885, AT3G20890, AT3G20966, AT3G21080, AT3G21170, AT3G21330, AT3G21351, AT3G21460, AT3G21600, AT3G21620, AT3G21670, AT3G21680, AT3G21690, AT3G21710, AT3G21770, AT3G21950, AT3G21960, AT3G22022, AT3G22040, AT3G22072, AT3G22104, AT3G22150, AT3G22220, AT3G22415, AT3G22470,
AT3G22520, AT3G22600, AT3G22620, AT3G22730, AT3G22800, AT3G22810, AT3G22845, AT3G22920, AT3G22968, AT3G22970, AT3G23090, AT3G23160, AT3G23170, AT3G23171, AT3G23175, AT3G23180, AT3G23200, AT3G23255, AT3G23270, AT3G23310, AT3G23360, AT3G23370, AT3G23550, AT3G23605, AT3G23633,
AT3G23690, AT3G23750, AT3G23840, AT3G23850, AT3G23910, AT3G23950, AT3G24040, AT3G24150, AT3G24332, AT3G24420, AT3G24490, AT3G24513, AT3G24516, AT3G24535, AT3G24612, AT3G24830, AT3G25060, AT3G25221, AT3G25290, AT3G25590, AT3G25600, AT3G25610, AT3G25700, AT3G25716, AT3G25750,
AT3G25805, AT3G25810, AT3G25840, AT3G25930, AT3G25940, AT3G25950, AT3G26020, AT3G26050, AT3G26140, AT3G26445, AT3G26460, AT3G26510, AT3G26511, AT3G26550, AT3G26561, AT3G26590, AT3G26610, AT3G26612, AT3G26700, AT3G26720, AT3G26750, AT3G26770, AT3G26800, AT3G26860, AT3G26880,
AT3G26920, AT3G26935, AT3G26950, AT3G27025, AT3G27100, AT3G27110, AT3G27180, AT3G27230, AT3G27240, AT3G27325, AT3G27360, AT3G27390, AT3G27480, AT3G27500, AT3G27520, AT3G27809, AT3G27825, AT3G27910, AT3G28270, AT3G28321, AT3G28330, AT3G28440, AT3G28520, AT3G28590, AT3G28600,
AT3G28650, AT3G28680, AT3G28690, AT3G28710, AT3G28780, AT3G28790, AT3G28925, AT3G28940, AT3G28950, AT3G28958, AT3G29010, AT3G29034, AT3G29036, AT3G29070, AT3G29140, AT3G29190, AT3G29260, AT3G29270, AT3G29305, AT3G29340, AT3G29375, AT3G29410, AT3G29630, AT3G29636, AT3G29639,
AT3G29680, AT3G29720, AT3G29800, AT3G29970, AT3G30160, AT3G30320, AT3G30345, AT3G30380, AT3G30460, AT3G30580, AT3G30778, AT3G32050, AT3G32052, AT3G32150, AT3G32980, AT3G33528, AT3G33530, AT3G42160, AT3G42860, AT3G42870, AT3G43110, AT3G43120, AT3G43180, AT3G43490, AT3G43580,
AT3G43610, AT3G43670, AT3G43850, AT3G43890, AT3G43930, AT3G43940, AT3G43950, AT3G43960, AT3G44020, AT3G44070, AT3G44091, AT3G44170, AT3G44171, AT3G44326, AT3G44370, AT3G44400, AT3G44510, AT3G44590, AT3G44610, AT3G44630, AT3G44713, AT3G44780, AT3G44783, AT3G44870, AT3G44980,
AT3G45070, AT3G45110, AT3G45248, AT3G45480, AT3G45555, AT3G45570, AT3G45630, AT3G45660, AT3G45680, AT3G45690, AT3G45700, AT3G45710, AT3G45720, AT3G45800, AT3G45840, AT3G45910, AT3G45935, AT3G45950, AT3G45955, AT3G46086, AT3G46190, AT3G46260, AT3G46270, AT3G46310, AT3G46340,
AT3G46410, AT3G46470, AT3G46500, AT3G46600, AT3G46610, AT3G46666, AT3G46668, AT3G46690, AT3G46720, AT3G46875, AT3G46880, AT3G46904, AT3G46950, AT3G46990, AT3G47160, AT3G47210, AT3G47341, AT3G47342, AT3G47347, AT3G47348, AT3G47380, AT3G47400, AT3G47610, AT3G47920, AT3G47980,
AT3G48180, AT3G48230, AT3G48275, AT3G48344, AT3G48346, AT3G48380, AT3G48400, AT3G48450, AT3G48460, AT3G48540, AT3G48550, AT3G48600, AT3G48660, AT3G48760, AT3G48940, AT3G48960, AT3G48980, AT3G49040, AT3G49230, AT3G49305, AT3G49307, AT3G49320, AT3G49330, AT3G49420, AT3G49460,
AT3G49520, AT3G49610, AT3G49710, AT3G49790, AT3G49830, AT3G49925, AT3G49960, AT3G49970, AT3G50020, AT3G50140, AT3G50150, AT3G50230, AT3G50280, AT3G50290, AT3G50337, AT3G50540, AT3G50620, AT3G50640, AT3G50665, AT3G50695, AT3G50780, AT3G50800, AT3G50810, AT3G50840, AT3G51010,
AT3G51057, AT3G51070, AT3G51130, AT3G51150, AT3G51171, AT3G51200, AT3G51238, AT3G51290, AT3G51330, AT3G51400, AT3G51410, AT3G51440, AT3G51500, AT3G51530, AT3G51632, AT3G51660, AT3G51700, AT3G51710, AT3G51730, AT3G51940, AT3G51950, AT3G51980, AT3G51990, AT3G52030, AT3G52060,
AT3G52070, AT3G52120, AT3G52320, AT3G52390, AT3G52460, AT3G52480, AT3G52500, AT3G52530, AT3G52565, AT3G52570, AT3G52730, AT3G52760, AT3G52790, AT3G52800, AT3G52920, AT3G53010, AT3G53080, AT3G53100, AT3G53190, AT3G53235, AT3G53250, AT3G53360, AT3G53400, AT3G53402, AT3G53550,
AT3G53590, AT3G53600, AT3G53668, AT3G53670, AT3G53830, AT3G53910, AT3G53930, AT3G53950, AT3G53960, AT3G54000, AT3G54070, AT3G54190, AT3G54270, AT3G54310, AT3G54400, AT3G54440, AT3G54460, AT3G54530, AT3G54550, AT3G54730, AT3G54740, AT3G54780, AT3G54790, AT3G54800, AT3G54880,
AT3G54925, AT3G55252, AT3G55290, AT3G55420, AT3G55520, AT3G55550, AT3G55566, AT3G55573, AT3G55580, AT3G55600, AT3G55720, AT3G55760, AT3G56030, AT3G56050, AT3G56200, AT3G56230, AT3G56260, AT3G56270, AT3G56370, AT3G56408, AT3G56480, AT3G56500, AT3G56900, AT3G57030, AT3G57062,
AT3G57072, AT3G57120, AT3G57157, AT3G57200, AT3G57220, AT3G57280, AT3G57320, AT3G57380, AT3G57420, AT3G57540, AT3G57630, AT3G57790, AT3G57890, AT3G57930, AT3G58000, AT3G58030, AT3G58060, AT3G58090, AT3G58110, AT3G58130, AT3G58193, AT3G58196, AT3G58270, AT3G58320, AT3G58730,
AT3G58795, AT3G58877, AT3G58880, AT3G58890, AT3G58960, AT3G59020, AT3G59068, AT3G59070, AT3G59110, AT3G59130, AT3G59170, AT3G59210, AT3G59250, AT3G59320, AT3G59330, AT3G59370, AT3G59455, AT3G59590, AT3G59650, AT3G59680, AT3G59730, AT3G59765, AT3G59780, AT3G59830, AT3G59845,
AT3G59850, AT3G59910, AT3G60200, AT3G60540, AT3G60560, AT3G60680, AT3G60690, AT3G60730, AT3G60850, AT3G61117, AT3G61160, AT3G61240, AT3G61270, AT3G61290, AT3G61300, AT3G61400, AT3G61480, AT3G61500, AT3G61520, AT3G61610, AT3G61690, AT3G61700, AT3G61770, AT3G61898, AT3G61960,
AT3G61980, AT3G62000, AT3G62040, AT3G62110, AT3G62120, AT3G62140, AT3G62200, AT3G62245, AT3G62270, AT3G62310, AT3G62336, AT3G62400, AT3G62499, AT3G62540, AT3G62550, AT3G62560, AT3G62570, AT3G62590, AT3G62620, AT3G62820, AT3G62940, AT3G62950, AT3G62970, AT3G62988, AT3G62990,
AT3G63040, AT3G63090, AT3G63210, AT3G63233, AT3G63270, AT3G63460, AT4G00305, AT4G00390, AT4G00467, AT4G00560, AT4G00752, AT4G00780, AT4G00810, AT4G00905, AT4G00910, AT4G01090, AT4G01140, AT4G01170, AT4G01330, AT4G01335, AT4G01400, AT4G01410, AT4G01455, AT4G01650, AT4G01671,
AT4G01703, AT4G01730, AT4G01735, AT4G01740, AT4G01890, AT4G01910, AT4G01915, AT4G01925, AT4G02030, AT4G02100, AT4G02140, AT4G02190, AT4G02200, AT4G02325, AT4G02370, AT4G02420, AT4G02540, AT4G02550, AT4G02580, AT4G02620, AT4G02630, AT4G02660, AT4G02690, AT4G02715, AT4G02733,
AT4G02830, AT4G02860, AT4G02900, AT4G02910, AT4G03040, AT4G03200, AT4G03220, AT4G03285, AT4G03290, AT4G03420, AT4G03635, AT4G03740, AT4G04077, AT4G04090, AT4G04200, AT4G04360, AT4G04580, AT4G04601, AT4G04745, AT4G04750, AT4G04790, AT4G04953, AT4G04985, AT4G04990, AT4G05160,
AT4G05400, AT4G05470, AT4G05497, AT4G05553, AT4G05590, AT4G05620, AT4G05630, AT4G05632, AT4G06676, AT4G06688, AT4G07786, AT4G08039, AT4G08151, AT4G08250, AT4G08263, AT4G08267, AT4G08345, AT4G08395, AT4G08630, AT4G08640, AT4G08867, AT4G08876, AT4G09070, AT4G09090, AT4G09100,
AT4G09110, AT4G09120, AT4G09160, AT4G09170, AT4G09190, AT4G09500, AT4G09630, AT4G09690, AT4G09760, AT4G09810, AT4G09860, AT4G09930, AT4G10080, AT4G10110, AT4G10112, AT4G10160, AT4G10200, AT4G10210, AT4G10230, AT4G10330, AT4G10370, AT4G10390, AT4G10450, AT4G10470, AT4G10480,
AT4G10520, AT4G10530, AT4G10695, AT4G10720, AT4G10815, AT4G10860, AT4G10870, AT4G10895, AT4G10910, AT4G10930, AT4G10970, AT4G11020, AT4G11030, AT4G11190, AT4G11211, AT4G11355, AT4G11393, AT4G11550, AT4G11745, AT4G11750, AT4G11800, AT4G11845, AT4G11910, AT4G11990, AT4G12220,
AT4G12230, AT4G12270, AT4G12432, AT4G12540, AT4G12580, AT4G12670, AT4G12690, AT4G12760, AT4G12830, AT4G12930, AT4G12950, AT4G13100, AT4G13110, AT4G13170, AT4G13180, AT4G13220, AT4G13230, AT4G13245, AT4G13400, AT4G13450, AT4G13600, AT4G13760, AT4G13780, AT4G13992, AT4G14200,
AT4G14240, AT4G14380, AT4G14490, AT4G14500, AT4G14548, AT4G14720, AT4G14740, AT4G14746, AT4G14780, AT4G14819, AT4G14990, AT4G15056, AT4G15060, AT4G15070, AT4G15150, AT4G15460, AT4G15520, AT4G15545, AT4G15610, AT4G15700, AT4G15715, AT4G15750, AT4G15775, AT4G15830, AT4G15953,
AT4G15960, AT4G15970, AT4G15980, AT4G15990, AT4G16024, AT4G16045, AT4G16060, AT4G16070, AT4G16090, AT4G16155, AT4G16180, AT4G16190, AT4G16220, AT4G16230, AT4G16270, AT4G16360, AT4G16380, AT4G16450, AT4G16451, AT4G16560, AT4G16610, AT4G16630, AT4G16670, AT4G16765, AT4G16835,
AT4G16930, AT4G16970, AT4G16980, AT4G17020, AT4G17070, AT4G17080, AT4G17085, AT4G17180, AT4G17210, AT4G17215, AT4G17260, AT4G17280, AT4G17430, AT4G17440, AT4G17453, AT4G17505, AT4G17610, AT4G17612, AT4G17670, AT4G17765, AT4G17790, AT4G17840, AT4G17850, AT4G17860, AT4G17900,
AT4G17940, AT4G17975, AT4G18000, AT4G18060, AT4G18070, AT4G18100, AT4G18110, AT4G18180, AT4G18260, AT4G18282, AT4G18340, AT4G18372, AT4G18375, AT4G18380, AT4G18395, AT4G18422, AT4G18520, AT4G18540, AT4G18570, AT4G18630, AT4G18670, AT4G18690, AT4G18823, AT4G18850, AT4G18870,
AT4G18940, AT4G18970, AT4G18975, AT4G19110, AT4G19112, AT4G19220, AT4G19420, AT4G19450, AT4G19460, AT4G19500, AT4G19670, AT4G19829, AT4G19860, AT4G19890, AT4G20000, AT4G20006, AT4G20080, AT4G20210, AT4G20220, AT4G20250, AT4G20330, AT4G20340, AT4G20430, AT4G20450, AT4G20460,
AT4G20470, AT4G20820, AT4G21140, AT4G21215, AT4G21216, AT4G21323, AT4G21570, AT4G21580, AT4G21620, AT4G21630, AT4G21640, AT4G21745, AT4G21902, AT4G21920, AT4G21926, AT4G21930, AT4G21970, AT4G22000, AT4G22120, AT4G22160, AT4G22170, AT4G22180, AT4G22212, AT4G22214, AT4G22230,
AT4G22233, AT4G22290, AT4G22460, AT4G22485, AT4G22560, AT4G22630, AT4G22650, AT4G22730, AT4G22750, AT4G22760, AT4G22785, AT4G22800, AT4G22810, AT4G22820, AT4G22860, AT4G22870, AT4G22940, AT4G22980, AT4G23000, AT4G23040, AT4G23050, AT4G23090, AT4G23350, AT4G23370, AT4G23390,
AT4G23432, AT4G23470, AT4G23515, AT4G23530, AT4G23590, AT4G23610, AT4G23670, AT4G23680, AT4G23740, AT4G23760, AT4G23820, AT4G23840, AT4G23870, AT4G23895, AT4G23970, AT4G24015, AT4G24050, AT4G24100, AT4G24140, AT4G24200, AT4G24275, AT4G24290, AT4G24330, AT4G24340, AT4G24610,
AT4G24760, AT4G24790, AT4G24805, AT4G24910, AT4G24973, AT4G25020, AT4G25070, AT4G25250, AT4G25400, AT4G25433, AT4G25610, AT4G25660, AT4G25690, AT4G25692, AT4G25710, AT4G25719, AT4G25770, AT4G25780, AT4G25845, AT4G26060, AT4G26120, AT4G26230, AT4G26255, AT4G26380, AT4G26385,
AT4G26390, AT4G26470, AT4G26630, AT4G26650, AT4G26660, AT4G26810, AT4G26820, AT4G26910, AT4G26990, AT4G27100, AT4G27190, AT4G27270, AT4G27290, AT4G27300, AT4G27450, AT4G27480, AT4G27595, AT4G27652, AT4G27654, AT4G27660, AT4G27680, AT4G27740, AT4G27745, AT4G27840, AT4G27870,
AT4G28030, AT4G28085, AT4G28160, AT4G28230, AT4G28300, AT4G28330, AT4G28440, AT4G28450, AT4G28460, AT4G28920, AT4G28930, AT4G28990, AT4G29033, AT4G29035, AT4G29120, AT4G29200, AT4G29240, AT4G29260, AT4G29270, AT4G29440, AT4G29450, AT4G29520, AT4G29620, AT4G29630, AT4G29640,
AT4G29700, AT4G29710, AT4G29770, AT4G29890, AT4G29930, AT4G29950, AT4G29960, AT4G30020, AT4G30060, AT4G30090, AT4G30097, AT4G30150, AT4G30230, AT4G30250, AT4G30260, AT4G30410, AT4G30460, AT4G30540, AT4G30662, AT4G30750, AT4G30760, AT4G30770, AT4G30830, AT4G30910, AT4G30990,
AT4G31130, AT4G31136, AT4G31140, AT4G31330, AT4G31340, AT4G31450, AT4G31470, AT4G31480, AT4G31510, AT4G31630, AT4G31640, AT4G31805, AT4G31860, AT4G31930, AT4G32020, AT4G32030, AT4G32100, AT4G32110, AT4G32240, AT4G32265, AT4G32270, AT4G32290, AT4G32295, AT4G32330, AT4G32342,
AT4G32350, AT4G32370, AT4G32375, AT4G32378, AT4G32380, AT4G32510, AT4G32750, AT4G32760, AT4G32765, AT4G32800, AT4G32924, AT4G32930, AT4G32950, AT4G32970, AT4G33070, AT4G33080, AT4G33120, AT4G33150, AT4G33280, AT4G33440, AT4G33490, AT4G33550, AT4G33660, AT4G33666, AT4G33670,
AT4G33690, AT4G33700, AT4G33710, AT4G33720, AT4G33730, AT4G33740, AT4G33890, AT4G33905, AT4G33960, AT4G33985, AT4G34140, AT4G34332, AT4G34380, AT4G34412, AT4G34415, AT4G34419, AT4G34480, AT4G34690, AT4G34695, AT4G34800, AT4G34810, AT4G34910, AT4G34920, AT4G35025, AT4G35030,
AT4G35110, AT4G35130, AT4G35160, AT4G35220, AT4G35380, AT4G35410, AT4G35519, AT4G35530, AT4G35660, AT4G35670, AT4G35680, AT4G35690, AT4G35710, AT4G35785, AT4G35837, AT4G35840, AT4G35850, AT4G35880, AT4G35905, AT4G35985, AT4G35987, AT4G36000, AT4G36105, AT4G36170, AT4G36245,
AT4G36370, AT4G36500, AT4G36580, AT4G36640, AT4G36700, AT4G36770, AT4G36790, AT4G36850, AT4G36945, AT4G36960, AT4G36980, AT4G36988, AT4G37020, AT4G37100, AT4G37170, AT4G37175, AT4G37225, AT4G37235, AT4G37250, AT4G37280, AT4G37480, AT4G37510, AT4G37690, AT4G37700, AT4G37810,
AT4G37820, AT4G37950, AT4G38030, AT4G38040, AT4G38060, AT4G38140, AT4G38340, AT4G38401, AT4G38410, AT4G38495, AT4G38500, AT4G38690, AT4G38710, AT4G38730, AT4G38840, AT4G38860, AT4G38900, AT4G39040, AT4G39130, AT4G39170, AT4G39195, AT4G39270, AT4G39361, AT4G39404, AT4G39420,
AT4G39470, AT4G39570, AT4G39600, AT4G39675, AT4G39720, AT4G39745, AT4G39760, AT4G39795, AT4G39840, AT4G39900, AT4G39930, AT4G40011, AT4G40030, AT4G40050, AT4G40080, AT59, AT5G01010, AT5G01015, AT5G01075, AT5G01090, AT5G01215, AT5G01225, AT5G01230, AT5G01250, AT5G01260,
AT5G01280, AT5G01290, AT5G01300, AT5G01320, AT5G01365, AT5G01660, AT5G01710, AT5G01712, AT5G01720, AT5G01760, AT5G01881, AT5G01990, AT5G02000, AT5G02080, AT5G02140, AT5G02180, AT5G02230, AT5G02330, AT5G02350, AT5G02360, AT5G02370, AT5G02420, AT5G02480, AT5G02530, AT5G02700,
AT5G02710, AT5G02860, AT5G03010, AT5G03060, AT5G03090, AT5G03130, AT5G03140, AT5G03310, AT5G03435, AT5G03445, AT5G03500, AT5G03510, AT5G03550, AT5G03660, AT5G03700, AT5G03820, AT5G03830, AT5G03980, AT5G03995, AT5G04020, AT5G04120, AT5G04386, AT5G04440, AT5G04480, AT5G04520,
AT5G04550, AT5G04680, AT5G04750, AT5G04760, AT5G04885, AT5G04910, AT5G04960, AT5G04970, AT5G05050, AT5G05060, AT5G05070, AT5G05090, AT5G05230, AT5G05250, AT5G05280, AT5G05282, AT5G05300, AT5G05310, AT5G05400, AT5G05450, AT5G05598, AT5G05600, AT5G05650, AT5G05670, AT5G05710,
AT5G05830, AT5G05890, AT5G05945, AT5G05960, AT5G06050, AT5G06110, AT5G06190, AT5G06220, AT5G06270, AT5G06280, AT5G06330, AT5G06360, AT5G06370, AT5G06380, AT5G06470, AT5G06490, AT5G06520, AT5G06550, AT5G06670, AT5G06700, AT5G06730, AT5G06800, AT5G06830, AT5G06890, AT5G07020,
AT5G07030, AT5G07152, AT5G07225, AT5G07230, AT5G07322, AT5G07410, AT5G07420, AT5G07430, AT5G07571, AT5G07580, AT5G07590, AT5G07620, AT5G07630, AT5G07675, AT5G07770, AT5G07860, AT5G07870, AT5G07940, AT5G07970, AT5G08110, AT5G08220, AT5G08250, AT5G08315, AT5G08320, AT5G08440,
AT5G08505, AT5G08510, AT5G08520, AT5G08560, AT5G08565, AT5G08570, AT5G08650, AT5G08660, AT5G08760, AT5G09445, AT5G09540, AT5G09570, AT5G09620, AT5G09770, AT5G09940, AT5G09960, AT5G09975, AT5G09976, AT5G10160, AT5G10190, AT5G10210, AT5G10278, AT5G10350, AT5G10370, AT5G10420,
AT5G10560, AT5G10570, AT5G10620, AT5G10650, AT5G10750, AT5G10770, AT5G10780, AT5G10800, AT5G10960, AT5G10990, AT5G11000, AT5G11080, AT5G11225, AT5G11325, AT5G11416, AT5G11420, AT5G11475, AT5G11600, AT5G11610, AT5G11650, AT5G11680, AT5G11730, AT5G11830, AT5G11910, AT5G11940,
AT5G12000, AT5G12043, AT5G12050, AT5G12060, AT5G12220, AT5G12323, AT5G12850, AT5G12880, AT5G12930, AT5G12940, AT5G13090, AT5G13140, AT5G13200, AT5G13500, AT5G13780, AT5G13890, AT5G13917, AT5G14090, AT5G14105, AT5G14230, AT5G14290, AT5G14360, AT5G14390, AT5G14430, AT5G14460,
AT5G14480, AT5G14560, AT5G14580, AT5G14590, AT5G14650, AT5G14710, AT5G14770, AT5G14790, AT5G14940, AT5G15008, AT5G15010, AT5G15120, AT5G15180, AT5G15190, AT5G15200, AT5G15240, AT5G15320, AT5G15570, AT5G15670, AT5G15780, AT5G15802, AT5G15815, AT5G15820, AT5G15910, AT5G16040,
AT5G16120, AT5G16200, AT5G16220, AT5G16235, AT5G16240, AT5G16300, AT5G16430, AT5G16520, AT5G16567, AT5G16640, AT5G16730, AT5G16740, AT5G16890, AT5G16900, AT5G16920, AT5G17070, AT5G17073, AT5G17080, AT5G17180, AT5G17280, AT5G17460, AT5G17570, AT5G17600, AT5G17730, AT5G17740,
AT5G17795, AT5G17820, AT5G18085, AT5G18090, AT5G18130, AT5G18150, AT5G18260, AT5G18310, AT5G18362, AT5G18400, AT5G18403, AT5G18404, AT5G18490, AT5G18500, AT5G18540, AT5G18550, AT5G18590, AT5G18770, AT5G18850, AT5G18980, AT5G19030, AT5G19050, AT5G19095, AT5G19150, AT5G19170,
AT5G19270, AT5G19340, AT5G19440, AT5G19480, AT5G19580, AT5G19590, AT5G19740, AT5G20030, AT5G20110, AT5G20447, AT5G20580, AT5G20660, AT5G20670, AT5G20700, AT5G20740, AT5G20860, AT5G20885, AT5G21070, AT5G21100, AT5G21110, AT5G21950, AT5G21970, AT5G22070, AT5G22270, AT5G22310,
AT5G22315, AT5G22355, AT5G22390, AT5G22400, AT5G22460, AT5G22480, AT5G22560, AT5G22608, AT5G22791, AT5G22810, AT5G22890, AT5G22930, AT5G22960, AT5G23027, AT5G23212, AT5G23430, AT5G23460, AT5G23470, AT5G23510, AT5G23520, AT5G23550, AT5G23700, AT5G23750, AT5G23840, AT5G23910,
AT5G24000, AT5G24010, AT5G24050, AT5G24155, AT5G24206, AT5G24210, AT5G24313, AT5G24316, AT5G24570, AT5G24580, AT5G24650, AT5G24940, AT5G25020, AT5G25240, AT5G25280, AT5G25310, AT5G25360, AT5G25420, AT5G25530, AT5G25757, AT5G25930, AT5G25940, AT5G26010, AT5G26100, AT5G26250,
AT5G26300, AT5G26320, AT5G26617, AT5G26622, AT5G26670, AT5G26730, AT5G26740, AT5G26810, AT5G26990, AT5G27330, AT5G27340, AT5G27430, AT5G27440, AT5G27606, AT5G27715, AT5G27850, AT5G27930, AT5G27980, AT5G27990, AT5G28050, AT5G28052, AT5G28090, AT5G28190, AT5G28262, AT5G28300,
AT5G28442, AT5G28642, AT5G28740, AT5G28931, AT5G29070, AT5G32440, AT5G34882, AT5G35180, AT5G35200, AT5G35370, AT5G35375, AT5G35460, AT5G35480, AT5G35526, AT5G35570, AT5G35605, AT5G35610, AT5G35730, AT5G35732, AT5G35945, AT5G35970, AT5G36002, AT5G36130, AT5G36210, AT5G36228,
AT5G36240, AT5G37000, AT5G37040, AT5G37430, AT5G37470, AT5G37474, AT5G37478, AT5G37650, AT5G37740, AT5G37790, AT5G37980, AT5G37990, AT5G38010, AT5G38020, AT5G38080, AT5G38160, AT5G38170, AT5G38210, AT5G38240, AT5G38270, AT5G38310, AT5G38340, AT5G38350, AT5G38500, AT5G38690,
AT5G38760, AT5G38780, AT5G38900, AT5G38905, AT5G38980, AT5G39020, AT5G39024, AT5G39030, AT5G39090, AT5G39230, AT5G39390, AT5G39450, AT5G39480, AT5G39630, AT5G39970, AT5G40080, AT5G40155, AT5G40270, AT5G40348, AT5G40460, AT5G40510, AT5G40590, AT5G40595, AT5G40600, AT5G40720,
AT5G40810, AT5G40900, AT5G40981, AT5G41071, AT5G41100, AT5G41270, AT5G41350, AT5G41380, AT5G41390, AT5G41440, AT5G41460, AT5G41470, AT5G41500, AT5G41605, AT5G41612, AT5G41614, AT5G41760, AT5G41761, AT5G41774, AT5G41780, AT5G41908, AT5G41980, AT5G42140, AT5G42210, AT5G42320,
AT5G42360, AT5G42370, AT5G42410, AT5G42420, AT5G42430, AT5G42440, AT5G42500, AT5G42530, AT5G42660, AT5G42690, AT5G42740, AT5G42830, AT5G42840, AT5G42860, AT5G43000, AT5G43420, AT5G43535, AT5G43670, AT5G43680, AT5G43695, AT5G43740, AT5G43820, AT5G43830, AT5G43870, AT5G43920,
AT5G43930, AT5G43960, AT5G44000, AT5G44080, AT5G44230, AT5G44350, AT5G44360, AT5G44375, AT5G44390, AT5G44410, AT5G44440, AT5G44580, AT5G44585, AT5G44590, AT5G44630, AT5G44660, AT5G44820, AT5G44860, AT5G44894, AT5G44900, AT5G44910, AT5G44940, AT5G44980, AT5G45020, AT5G45170
